# Catarrhini: Higher primates

Organism: Homo sapiens
Source: Enrichr library HomoloGene
Set type: genes grouped by the oldest clade in which they have homologs
Resource: http://www.ncbi.nlm.nih.gov/homologene

Genes (498):
MT4, PRR27, SMIM10, ZNF528, PRR23C, TMEM14B, DYNAP, ERVV-1, ANKRD20A4P, KRTAP10-1, DEFB104A, PRR4, ATP5F1E, FDCSP, ZNF543, RAB40AL, LILRA4, APOBEC3F, SEMG1, APOBEC3D, ZNF92, DUX4L8, PYHIN1, GOLGA6L2, ZNF670,
LOC102724631, SEMG2, LACRT, GOLGA8M, RFPL4B, MAGEA8, MRFAP1L1, CDKN1C, DCAF12L1, ZNF101, NPIPA1, TMEM18, FAM24A, FAM25A, DEFB4B, KRABD1, RFPL2, KRABD4, SCGB1D1, KRTAP13-4, KRTAP10-12, C19orf33, TSPYL6, LOC102724970, ACSM2B,
ATP6AP1L, GAB4, ZNF85, FRG2C, ZNF121, LINC02860, SPINK6, GOLGA8R, ZNF732, GOLGA6L4, ZSCAN5A, MUC16, ZNF675, RAET1E, GARIN6, RFPL1, SIRPG, ZNF20, HLA-C, DUX4L5, ZNF530, DEFB118, LYPD2, CRB3, CCDC71,
PAGE1, ZCCHC13, ZNF561, CXorf51B, TVP23C, INSL4, LOC100506374, LOC101060236, PRAMEF17, CYLC2, FAM25G, RGL4, ZNF273, ZNF749, C19orf73, CSAG2, PF4V1, DCAF8L1, GAR1, ZNF233, KHDC1, CDRT15L2, LOC100287651, GOLGA8N, FTHL18P,
NPIPA8, LOC102723631, FAM24B, SMCO4, GPRASP2, H2AP, PCOTH, CASP5, CARD8, NPIPA2, ANKRD20A3P, ZFY, PRAMEF15, ZNF257, CBLL2, ZNF540, PRAMEF9, ANKRD20A1, DEFB124, ZNF44, DEFB108B, DCAF4L2, ACOT6, FTHL17, KRTAP12-4,
C9orf153, LOC728819, LOC390877, L1TD1, KLRC3, PMAIP1, RBMXL3, JMJD7-PLA2G4B, SSX5, ZNF136, KRTAP3-2, GOLGA6B, ANP32E, ZNF347, LOC101928589, PLSCR2, TCEAL2, LOC101060181, IVL, LILRA1, IFNL2, LOC102723423, U2AF1L4, MAGEA2, APOBEC3C,
ANKRD20A2P, DUX4L6, DEFB128, TUBB8, SPANXN2, ZSCAN32, CGB5, USP17L4, LINC01465, CST9, LOC102723472, HRCT1, DUX4L3, FLG, KRTAP13-3, TAS2R30, ZNF221, LOC100653133, CGB3, XAGE5, ZNF195, CT47B1, TBC1D26, NUP62CL, ZNF224,
RAB40A, IFNA2, ZNF337, RAB41, OR2L5, RFPL4AL1, ZNF155, LRRC37A, DEFB115, LILRA2, GOLGA6D, CSH1, TMED7-TICAM2, LOC653486, ZNF823, FMNL1, ZNF343, SP140L, TCP10L, IFNA17, GOLGA6L3P, GAGE10, BOD1L2, SPATA31J1, GOLGA6L9,
RNASE3, ZNF431, WFDC10A, ZNF571, RPA4, KRTAP4-2, TRIM51, LELP1, DUSP21, ERVMER34-1, POM121L12, ESRRA, KIAA1586, IFNA1, FAM156B, GOLGA6L10, OPRPN, FCN2, SCGB1C1, CARD18, USP17L3, LOC100996761, DMRTC1, MAGEA4, PSG8,
LOC101060569, ZNF490, NUDT10, CDK11B, ZNF90, BEND2, PLAAT2, FAM9C, PAGE2B, ZNF232, ZNF225, LOC100131303, MT1E, LOC100129216, PODXL, LOC390956, CCDC144A, LOC650157, IFI27, ZNF547, LOC102723518, ZNF230, XAGE3, TMEM105, ZNF486,
LOC100996273, MAGEA3, ZNF57, WASL, PRR20D, ZNF222, SPANXN4, PRAMEF5, DEFB132, MAGEA9, NRGN, LOC102724543, FPR3, ERLN, KLF16, GOLGA8K, NPIPA7, ZNF429, DRICH1, ZNF695, LOC102724742, USP17L2, ZNF853, PRR20A, MUC19,
WFDC10B, CT45A5, ZNF594, NPIPA5, LGALS13, PINLYP, ZNF589, DEFB121, FAM47B, LOC102723538, USP17L8, ZNF493, USP17L1, ZNF586, ZNF813, KIR3DL2, RUMY2, PAGE5, ZNF441, ZNF737, DCD, FAM9B, GLUD2, KRTAP10-3, OR4K17,
ELOA2, ANKRD18B, IFNA21, DCAF4L1, APOBEC3G, TMEM191B, PRAMEF25, LOC102724335, LOC101928170, GOLGA6A, KIAA1958, DEFB135, LRRC37A3, DEFB1, PRAMEF26, DEFA6, OR5D13, DEFB114, STON1-GTF2A1L, SMKR1, ZNF812P, SMCP, KRTAP9-7, OR2T10, KRT37,
LOC100996482, DEFB136, SIGLEC6, ROPN1B, ZNF681, LOC644717, DUX4, ZNF736, SPANXN3, MNDA, C7orf33, PRAMEF19, LOC101928356, ATXN3L, SPHAR, CEACAM7, ZNF682, MUC22, CLC, LINC02914, EBLN2, VCF2, HMGN2, IL3, YY1AP1,
KRTAP10-5, DEFB104B, RFPL4A, ZNF883, MAGEC2, ZNF708, FLG2, KLLN, RP11-797H7.5, MUC1, C22orf46P, GOLGA8H, ZNF808, RNF103-CHMP3, ZNF37A, ZNF324B, DUX4L7, HLA-DRB1, LOC101059915, CSAG3, C20orf144, LOC100287823, CCL18, PRAMEF4, C6orf132,
CTAG2, BTNL8, GOLGA8O, SCGB2A1, GOLGA8J, ZSCAN9, TBL1Y, LOC100506859, KRTAP10-11, TAS2R50, ZNF460, PRR23E, DEFA5, CYSTM1, ZNF284, TMEM31, ULBP2, MAP1LC3BP1, CGB8, ANXA2R, TAS2R43, GH1, RBM33, OR5F1, NLRP11,
HDGFL1, PCDHB13, NLRP7, CCL23, FAM120A2P, SMIM9, TNFRSF10D, XAGE2, DEFB131A, ZNF611, SPATA12, LOC102723502, BTNL3, MAGEA2B, KRT33B, ZNF559, EDDM3A, PRB3, DEFB4A, LCE6A, S100A7P3, CARD17P, ERVV-2, ZNF585B, PAGE4,
NPIPA3, CCL15, TAS2R20, GOLGA6C, TNP1, ARMCX5-GPRASP2, SEPTIN4, LOC101928897, DDX60L, FAM156A, ZNF841, PRAMEF6, C2orf15, PRR20B, LOC100506870, ZNF160, ZNF141, SLC52A1, ZNF735, PRSS44P, LRRC37A2, LEUTX, SIGLEC11, PZP, LGALS16,
ZNF430, GLYATL1, ZXDA, IFNA13, CFAP144, WFDC12, CXorf51A, TAF1L, SFTA2, DMRTC1B, LOC101060085, IFNA6, PRR20C, OR2L8, KRTAP12-3, ZNF625, LOC102723449, PATE4, ZNF425, ZNF776, FAM25C, ZNF33B, DUX4L2, TMEM191C, MUC12,
MAS1L, RAET1L, OR8J1, RFPL3, LPA, IFNA8, APOBEC3H, LOC101928841, CYP3A43, PAGE2, LOC102723495, DUX4L4, KLK2, ZNF557, PRAMEF18, TSBP1, CSH2, DEFB126, MAGEA6, PRR20E, DEFB123, SPINT3, MAGEA9B
